Compound: GW410563A
Species: Homo sapiens
Database: DSigDB
Evidence: kinase inhibitor profiling, GSK panel

Targets (7):
- ABL1 (ABL proto-oncogene 1, non-receptor tyrosine kinase): 10.53% of control activity at 1uM; 14.2% of control activity at 1uM; 12.64% of control activity at 1uM
- EGFR (epidermal growth factor receptor): 7.72% of control activity at 0.1uM; 3.75% of control activity at 1uM; 0.63% of control activity at 1uM
- FLT1 (fms related receptor tyrosine kinase 1): 6.84% of control activity at 1uM
- FLT4 (fms related receptor tyrosine kinase 4): 2.52% of control activity at 0.1uM; -6.9% of control activity at 1uM
- KIT (KIT proto-oncogene, receptor tyrosine kinase): 11.68% of control activity at 1uM
- PDGFRA (platelet derived growth factor receptor alpha): 5.76% of control activity at 0.1uM; 10.56% of control activity at 0.1uM; 14.33% of control activity at 0.1uM; 6.13% of control activity at 1uM
- RET (ret proto-oncogene): 9.91% of control activity at 1uM; 10.57% of control activity at 1uM
